Organism: Homo sapiens
Source: Harmonizome dataset DisGeNET Gene-Disease Associations
Set type: disease
Association: gene-disease associations curated from genetic association studies
Measurement: genetic association by data aggregation from genome-wide association and other genetic association studies

Genes (15):
BEST1 SLC25A15 F7 OTC GPT RPGR DMD TSPAN7 MT-CYB PM20D1 PLXNA2 GLUL CPS1 CYP21A2 TFEB

Gene set: Ornithine Carbamoyltransferase Deficiency
An urea cycle disorder that involves a mutated and ineffective form of the enzyme ornithine transcarbamylase. (Human Disease Ontology, DOID_9271)
Link: https://www.disgenet.org/browser/0/1/0/C0268542
